microRNA set: chr16 30875266 30893985
Species: Homo sapiens
Database: miEAA, miRBase Cluster precursor

microRNAs (2):
hsa-mir-762, hsa-mir-4519
